Structure: AVJ
Species: Caenorhabditis elegans
Database: WormBase anatomy annotations
Description: Neuron class of two interneurons with cell bodies in the lateral ganglion.
Identifier: WBbt:0006822
Parent terms: is a interneuron; is a nerve ring neuron
Child terms with annotated genes: AVJR (342); AVJL (528)
Further genes annotated only to more specific terms: 484

Genes expressed here: enriched, WBPaper00061651 (127):
aat-4 arrd-25 ben-1 C01G5.25 C23H3.9 C24A3.2 CD4.1 cha-1 chdp-1 clp-4 D2023.3 dap-1 dgk-5 dhrr-1 E02A10.3 egl-21 egl-30 eva-1 F02E11.7 F07A5.4 F13E9.11 F22B5.4 F35B12.10 F40A3.4 F44E5.4
F44E5.5 F46H5.3 F47E1.20 F53A10.2 flp-11 flp-19 flp-26 fmi-1 frpr-10 gdi-1 glb-15 glb-23 glr-1 gopc-1 gtnt-48 gur-4 H10D18.1 his-37 hmr-1 hsp-110 hsp-16.11 hsp-16.2 hsp-16.21 hsp-70 ilys-4
istr-1 jun-1 K02D3.1 kin-1 lin-11 linc-104 lon-2 mec-12 mkk-4 mls-2 mtpn-1 nac-3 ncam-1 nep-21 nlp-14 nlp-8 npr-17 npr-26 nra-1 nssp-1 nssp-15 nssp-16 nssp-22 nssp-30 nssp-34
nssp-43 nssp-48 nssp-81 nssp-87 oig-5 pag-3 pgal-1 pghm-1 plx-2 R107.5 rbm-3.2 rpl-23A.1 rpl-27 rpl-7A rps-16 sbt-1 scp-1 shk-1 snt-4 sod-5 spp-24 spv-1 ssr-2 T01A4.9 T02E9.5
T04F8.3 T14B4.8 T14G11.1 T19C3.3 T19H5.4 tba-1 tent-5 tmem-184 ttll-12 twk-40 twk-43 ubh-1 ugt-50 unc-115 unc-30 unc-69 unc-73 unc-76 W02C12.2 W07A12.8 xbp-1 Y43F8B.2 Y51H7C.3 Y53F4B.45 ZK380.6
ZK54.3 ZK669.5
